Gene set: daoy
Species: Homo sapiens
Database: Harmonizome dataset GeneRIF Biological Term Annotations
Description: The Daoy cell line was established in 1985 by P. F Jacobsen of the Royal Perth Hospital in Western Australia. The line was derived from biopsy material taken from a tumor in the posterior fossa of a 4 year old boy. (Experimental Factor Ontology, EFO_0005698)
Set type: biological term
Association: gene-biological term associations from literature-supported statements describing functions of genes
Measurement: association by literature curation

Genes (8):
MSI2, MXD3, NTF3, NTRK3, PROM1, RAC1, SOX2, USP9X
